Organism: Drosophila melanogaster
Source: FlyEnrichr
Each entry lists genes annotated to a Gene Ontology molecular function.

mus201, hdm, PolE1, Snp, WRNexo, CG44249, Gen (single-stranded DNA 3'-5' exodeoxyribonuclease activity (GO:0008310))
Aptx, Fen1, mus201, tos, Snm1, Gen (5'-3' exodeoxyribonuclease activity (GO:0035312))
mus201, Snp, WRNexo, Rrp1, Gen (double-stranded DNA 3'-5' exodeoxyribonuclease activity (GO:0008311))
mus201, Blm, spel1, Msh6, Top2, spn-A, spn-D, Gen (four-way junction DNA binding (GO:0000400))
mus201, mms4, mus81, Gen, mus312 (crossover junction endodeoxyribonuclease activity (GO:0008821))
Fen1, mus201, Dna2, tos, Gen, mus312 (5'-flap endonuclease activity (GO:0017108))
MTPAP, Trf4-1, Gld2, wisp, Trf4-2, hrg (polynucleotide adenylyltransferase activity (GO:0004652))
GluRIIA, GluRIIB, GluRIIC, GluRIID, GluRIIE (glutamate-gated calcium ion channel activity (GO:0022849))
CG7328, Hex-C, CG7335, Hex-A, CG7551, Hex-t2, Hex-t1, CG12289 (hexokinase activity (GO:0004396))
Hk, CG3078, Slip1, CG2121, CG4928 (potassium channel regulator activity (GO:0015459))
mRpS11, Hrb27C, RpS14a, Sxl, RpS14b, Hrb98DE (mRNA 5'-UTR binding (GO:0048027))
Idgf2, Idgf1, Idgf6, Idgf5, Idgf4, Idgf3 (imaginal disc growth factor receptor binding (GO:0008084))
zpg, Inx5, shakB, Inx2, Inx3, ogre (gap junction channel activity (GO:0005243))
LManIV, LManIII, LManV, LManII, alpha-Man-IIb, alpha-Man-IIa, LManI, LManVI (alpha-mannosidase activity (GO:0004559))
EndoB, EndoA, LPCAT, oys, nes, frj (lysophospholipid acyltransferase activity (GO:0071617))
Ptp10D, Ptp4E, Ptp52F, Lar, Ptp69D, Ptp99A (transmembrane receptor protein tyrosine phosphatase activity (GO:0005001))
CG34384, CG5828, RIOK2, CG12016, CG1227, CG3008, Bub1, tkv (RIOK1)
Tbp, M1BP, Wbp2, Trf, Trf2 (RNA polymerase II core promoter sequence-specific DNA binding (GO:0000979))
Fer3HCH, fh, Mco1, Fer1HCH, Fer2LCH (ferroxidase activity (GO:0004322))
Menl-1, Menl-2, Men, Men-b, CG7848 (malate dehydrogenase (decarboxylating) (NADP+) activity (GO:0004473))
Nos, CG13667, Cpr, cn, CG11162, CG1998, Mical (oxidoreductase activity, acting on paired donors, with incorporation or reduction of molecular oxygen, NAD(P)H as one donor, and incorporation of one atom of oxygen (GO:0016709))
5PtaseI, INPP5E, Ocrl, CG9784, Mipp1, Mipp2, CG6805 (inositol phosphate phosphatase activity (GO:0052745))
CG10413, Mvl, NKCC, Ncc69, kcc, CG12773 (symporter activity (GO:0015293))
spz3, Myd88, spz5, spz4, NT1, Tehao, spz, spz6 (Toll binding (GO:0005121))
ND-24, ND-18, ND-20L, ND-75, ND-42, ND-20, ND-24L (NADH dehydrogenase (ubiquinone) activity (GO:0008137))
cN-IIIB, veil, NT5E-2, Nt5c, Nt5b (5'-nucleotidase activity (GO:0008253))
CG7514, sesB, Ant2, CG1907, Prestin, CG18418, Ndae1 (anion:anion antiporter activity (GO:0015301))
Nhe1, Nhe3, Nhe2, Nha1, Nha2 (sodium:proton antiporter activity (GO:0015385))
PAN2, twin, Pop2, Not1, Not3, Rga, PAN3 (poly(A)-specific ribonuclease activity (GO:0004535))
Stim, Trpml, jp, RyR, Orco, Itpr (calcium-release channel activity (GO:0015278))
RhoGAP92B, Whamy, Pak, RhoGDI, Pak3, mbt (Rac GTPase binding (GO:0048365))
par-6, crb, ref(2)P, Patj, PICK1, Rack1 (protein kinase C binding (GO:0005080))
Pka-R1, Pde6, Pka-R2, Pde1c, Pde11 (3',5'-cyclic-GMP phosphodiesterase activity (GO:0047555))
Pka-R1, Pde6, Pka-R2, Pde9, Pde8, Pde1c, Pde11, dnc (3',5'-cyclic-nucleotide phosphodiesterase activity (GO:0004114))
Cdk5alpha, Cks30A, Cks85A, Pgam5, chif (protein serine/threonine kinase activator activity (GO:0043539))
Pzl, Trpgamma, Tmc, Piezo, Mid1, nompC (mechanically-gated ion channel activity (GO:0008381))
Nup50, RanBP3, Nup358, RanBPM, tamo, CG42390 (Ran GTPase binding (GO:0008536))
CG11788, RfC38, RfC4, RfC3, Rad17, CG8142 (DNA clamp loader activity (GO:0003689))
Rh7, cry, ninaE, Rh2, Rh4, Rh3, Rh6, Rh5 (G-protein coupled photoreceptor activity (GO:0008020))
RecQ4, Blm, Ogg1, spel1, RpS3 (oxidized purine DNA binding (GO:0032357))

Collection: GO Molecular Function 2018
